# TG(20:5(5Z,8Z,11Z,14Z,17Z)/16:0/22:5(7Z,10Z,13Z,16Z,19Z))

Organism: Homo sapiens
Source: Harmonizome dataset HMDB Metabolites of Enzymes
Set type: metabolite
Association: protein-metabolite associations by manual literature curation
Measurement: association by literature curation

Genes (34):
LIPC, APOB, PNPLA4, DGAT1, CPT1A, PNPLA3, CETP, DGAT2, LPL, APOA4, LIPE, PNLIPRP2, MOGAT1, LIPA, MGLL, P4HB, MOGAT2, CPT2, LIPG, CPT1B, APOC3, SLC27A1, APOE, PNLIP, APOA5,
CES1, CEL, CD36, MOGAT3, LIPF, PNLIPRP1, MTTP, PLB1, APOA1

Link: http://www.hmdb.ca/metabolites/HMDB55694
